lysosomal transport
Rattus norvegicus, Gene Ontology annotations

The directed movement of substances into, out of or within a lysosome.

Identifier: GO:0007041
Parent terms: is a vacuolar transport
Child terms with annotated genes: protein targeting to lysosome (27); endosome to lysosome transport (58); lysosome to ER cholesterol transport (7); Golgi to lysosome transport (13); mitochondrion to lysosome vesicle-mediated transport (3); zinc ion import into lysosome (4); purine nucleotide import into lysosome (1); transmembrane transport from lysosomal lumen to cytosol (2); late endosome to lysosome transport (18)
Aspect: biological process
Evidence codes: IBA biological aspect of ancestor; IEA electronic annotation; ISO sequence orthology; ISS sequence or structural similarity

Genes annotated directly (10):
- Igf2r (insulin-like growth factor 2 receptor): involved in, IEA
- Vps53 (VPS53 subunit of GARP complex): acts upstream of or within, ISO | involved in, IEA
- Stbd1 (starch binding domain 1): involved in, IBA; IEA; ISO
- M6pr (mannose-6-phosphate receptor, cation dependent): involved in, ISS; IEA; ISO
- Lyset (lysosomal enzyme trafficking factor): involved in, IEA; ISO
- Atp13a2 (ATPase cation transporting 13A2): involved in, IEA; ISO
- Ap3d1 (adaptor related protein complex 3 subunit delta 1): involved in, IEA
- Tmem106b (transmembrane protein 106B): acts upstream of or within, ISO | involved in, IBA
- Pcsk9 (proprotein convertase subtilisin/kexin type 9): involved in, IEA; ISO
- Vps52 (VPS52 subunit of GARP complex): acts upstream of or within, ISO | involved in, IBA

Genes annotated directly: involved in, ISO (4):
- Hgsnat (heparan-alpha-glucosaminide N-acetyltransferase)
- Lrp1 (LDL receptor related protein 1)
- Nedd4 (NEDD4 E3 ubiquitin protein ligase)
- Rab34 (RAB34, member RAS oncogene family)

Genes annotated directly: acts upstream of or within, ISO (4):
Als2, Sptbn5, Vps51, Vps54

Genes annotated directly: involved in, ISS; ISO (4):
Hspa1a, Grn, Psap, Hspa1b

Further genes annotated to more specific terms (108):
Lyst Ube2m Tsg101 Vps11 Atg14 Dtx3l Vps4a Sort1 Ap4m1 Chmp1a Gcc2 Hook2 Npc2 Stx8 Ccdc91 Scyl2 Snapin Bin1 Hspa8 Trak1 Tgfbrap1 Arl8a Slc17a9 Ndp Rab7b
Gramd1b Hgs Hook1 Slc45a1 Aktip Npc1 Slc30a2 Chmp4b Rbsn Tpcn2 Vipas39 Snx32 C9orf72 Vps39 Lhcgr Chmp3 Epg5 Trak2 Vamp7 Plekhm1 Chmp7 Pink1 Osbpl1a Plekhf1 Laptm5
Mfsd1 Scarb2 Rilp Ankfy1 Rab12 Gprasp1 Snx16 Washc1 Clu Vps4b Vps18 Chmp4c Vps35 Cdx2 Cln3 Vps16 Chmp2a Fhip1b Prkn Gga3 Zfyve16 Ubxn6 Chmp5 Hook3 Lipa
Ap1g1 Slc30a4 Lamp2 Dennd3 Plekhf2 Arl8b Stx7 Vps33a Ap3b1 Becn2 Ncoa4 Chmp2b Kif13a AABR07028902.1 Sorl1 Chmp1b Mvb12a Gnptab Mgrn1 Gak Rhob Ehd3 Vcp Dctn1 Aldh7a1
Rab7a Vps41 Snx27 Mtm1 Lamp1 Chmp6 Slc30a3 Rufy4
